# PMC3145766-pone.0022856.s007.xlsx-Down-reg-overrep-bp-BINGO-Unnamed 17

Organism: Homo sapiens
Source: Enrichr library Rummagene signatures
Set type: gene sets mined from supplementary tables of open-access papers
Resource: https://rummagene.com/

Labelled down (10):
ACTL6A AIG1 CLDN7 DHX33 FST METAP1 OIP5 PPM1H SOX10 TMBIM4

Study: PMC3145766
